Set: Membrane
Species: Homo sapiens
Database: Harmonizome dataset COMPARTMENTS Curated Protein Localization Evidence Scores 2025
Description: Double layer of lipid molecules that encloses all cells, and, in eukaryotes, many organelles; may be a single or double lipid bilayer; also includes associated proteins. (Gene Ontology, GO_0016020)
Link: http://amigo.geneontology.org/amigo/term/GO:0016020
Set type: cellular component
Association: protein-cellular component associations by integrating evidence from manual literature curation
Measurement: association by literature curation

Genes (1000):
PRKAR2B, UPK1B, PTPN13, LPAR1, LRRC26, LPCAT2, LMBR1L, VPS13A, TMEM160, EVI2A, TMEM168, SLC17A6, SMPD1, FKBP15, CCDC78, UNC5C, OR6V1, PCSK7, HLA-DMB, CDC42EP2, TESC, AOC2, ADCY1, ADCY9, OR8J3,
OR8J1, SPATA13, SPATA18, GPR146, RIN1, RIPK2, GLIPR2, OR5J2, NAT8, SLC35F1, TSPAN15, RTN1, ADAP2, KLHL12, RAPGEF6, ADIPOR2, MARK1, MARK3, LDLRAD2, SLC25A39, NMI, GCHFR, CD28, IFI35, FAT1,
TMEM242, OR8B2, OR8B4, OR8B8, BCL2L13, OCA2, CDIP1, OR5B3, OR5B2, IGLL1, ATP10A, TRABD2B, TYMS, PRTN3, CTSG, UBA5, GLUL, GPR61, SCD5, PEX11G, WDR91, USP12, USP19, TMTC2, STRA6,
SIGLEC10, FCRL6, HTR1D, PLD6, PLD3, SCO1, DOCK5, ACSBG1, ACSBG2, SCNN1B, SCNN1A, SCUBE1, HACE1, AQP11, EPHA5, EPHA2, EPHA1, SLC4A1, IGSF1, CASD1, SNCAIP, TAAR5, TAAR6, TAAR8, ABCB7,
ABCB9, HERC1, STIM1, STIM2, MAP7, PTPN22, XBP1, FSHR, PEF1, ILDR1, DDRGK1, TTC19, SLC31A2, RICTOR, CHCHD10, AADAC, RNF125, PHLPP1, P2RX2, P2RX5, RMDN3, CERK, MYADM, SORCS1, SERPINA5,
KCNT2, IFITM5, OR5W2, XG, CRHR1, TECPR1, DRD3, TMEFF2, SUCNR1, EMP3, CCDC25, APBB2, NUS1, KRTCAP3, HSD17B2, HSD17B7, TNFRSF21, TNFRSF25, CBX3, SSR4, OXA1L, HTR1A, NPHS1, OR9I1, CYP4F22,
OR5D18, OR5D13, OR5D16, FAM20C, EEA1, RINT1, RPS6KB1, F2RL1, ST6GAL1, SLC52A1, SLC52A3, SLC52A2, HPN, SCD, TMEM65, TBC1D10A, TMEM67, VPS25, ZNF547, PTPRCAP, CDHR2, CDHR5, RAB22A, OR5H15, OR5H14,
SMIM20, OR11L1, MTFR1, MEN1, STK38L, PKHD1L1, LAPTM4A, LAPTM4B, ESYT3, CLRN1, OR9A2, OR9A4, AQP5, LZTR1, S100A12, FATE1, BSCL2, MPV17L2, UBQLN1, GPR15, OR14C36, ZNRF4, ZNRF3, CSTA, CRNN,
OR5AU1, TM7SF3, RAP1GAP, FAM8A1, OR10J5, NUP98, PHLDA3, LRPAP1, SMAD3, APLNR, KIR2DS2, SEH1L, OR8U1, ASAP1, CALCRL, ARHGAP26, ARHGAP25, RSAD2, SLA2, KCNK3, TMEM132D, OR5T1, OR5T2, GAL3ST3, GAL3ST4,
ENDOU, BAIAP3, PYCARD, EDNRB, CABP7, CABP2, CABP1, SLC25A51, UNC79, ALAS2, FICD, PTPRZ1, OR5B17, OR6X1, OR6C75, OR6C74, MPC1L, SKAP2, SIGMAR1, TTYH2, TTYH3, OR9Q2, OR9Q1, DES, MANEA,
HTR2A, HTR2C, HTR2B, ESAM, CPO, LMTK2, MIA3, PLA2G4C, PLA2G4B, OR8H1, OR8H2, OR8H3, UGT3A1, TMEM150A, TMEM150B, MTOR, CTNS, OR5L1, OR5L2, FAM174B, PPP2R1B, AJAP1, HCAR2, ARFGEF1, PRSS55,
SLFN12L, PIP4K2A, PIP4K2B, PRKG1, QSOX1, OR13A1, TIGAR, TRIM27, IHH, ABHD2, ABHD1, FUNDC1, TULP1, LPAR6, LIMS1, OMA1, ARHGEF2, RHBG, MTG2, MTG1, PAQR4, SLITRK6, PIK3C2B, USP17L2, OR2AP1,
KAZN, VTCN1, STARD13, MMP2, SHMT2, CYP4Z1, RHBDF1, ATL3, ATL2, GSK3B, MSTO1, FGF10, GPBAR1, KCNJ18, TMX1, TMX2, TLCD2, TLCD1, CDC42SE2, OR5AK2, OR14A16, OR11G2, ERAL1, LCP2, XYLT1,
RHAG, SMIM1, TRPM8, TRPM6, TRPM7, TRPM3, CD82, CACNA2D4, KCNH1, NDUFAF3, SZT2, TIMM50, PTPN7, FOXO3, ANGEL1, HTR4, CCNY, TMPRSS13, SDHD, ADRA1B, GLMN, KIF18A, TGM3, OR5AC2, RALB,
XPR1, PPP1R3F, INPP5A, INPP5K, VPS37B, SLC19A2, VPS36, KCTD7, ZFYVE19, MMP14, MMP17, KCNK18, KCNK12, KCNK13, AZU1, OR8K1, CLN5, CLN8, GPR171, SH3YL1, PXDN, LANCL2, OR4M1, AOC1, PRCD,
POPDC2, LPP, LPO, ARL4D, JAM2, LOXL2, SLC25A22, SLC25A26, SLC25A24, POFUT1, SNX17, SNX11, SNX10, TMEM87A, DCST1, AP3S2, APCDD1, OR9K2, PLCE1, SORD, FCGR3B, FXYD5, TSC2, RHOJ, RHOB,
OR5A2, OR5A1, GRM4, GRM6, TMEM223, HRK, GPR78, COL25A1, TSHR, OR14I1, MARVELD2, CTDNEP1, MASTL, FBXL4, OR5AS1, NUMA1, VKORC1L1, EMC3, EMC2, EMC7, EMC6, EMC4, ANKH, APPBP2, SSH1,
DHX37, OR8K5, ATAD3A, OR6J1, GPR153, ATRAID, EPHB3, EPHB4, ITPRIPL2, ZNF804A, LYPLA1, SPAG8, SPAG9, P4HB, TENM4, WHAMM, TMEM39A, SLC22A6, SLC22A9, CCNYL1, ZC4H2, ZNF260, DERL3, RNF34, GORASP2,
OR5M10, OR5M11, CORO2B, SPACA3, FBXL15, GRN, TMC8, CLEC14A, CLCN2, CLCN1, MRC1, TAX1BP3, RASSF9, KLHDC8B, SBF2, TPCN2, ZFYVE28, ERC1, TBC1D5, AAMP, STOML2, SLC43A3, SLC44A4, COQ2, WWC1,
MFAP3L, SMDT1, MSANTD3-TMEFF1, GNRHR, COL15A1, LGR5, LGR4, TMEM123, S100A8, SHB, LRSAM1, SUSD5, ATP8B1, IVL, MON2, PLP1, FERMT1, MCU, ZNF354C, RTN4IP1, ROMO1, ERP44, GPR183, ARRDC1, ARRDC2,
ARRDC3, COX18, COX16, RHPN2, CANT1, GNAO1, FSCN1, RDH11, ASPRV1, NALCN, CACNB4, TGFBRAP1, PTGER3, NKG7, SLC2A11, PLSCR4, PARM1, TSC22D1, CNFN, HAS2, TRPV6, TRPV2, FGFR2, FGFR3, FGFR1,
PTGFR, SUSD3, SPRR1A, SPRR1B, DEFB106A, DEFB106B, RFTN1, SLC39A9, COA3, LYZL6, OR5F1, VRK2, PLEKHB1, GPR20, KCNMB4, PLXNB1, SIRT1, FSD1, DIRAS1, SFXN1, MAN1B1, SNX4, SNX8, SLC30A9, XKR8,
PML, KSR1, FKTN, ADAM33, EPHX3, TRIL, NINJ1, NPSR1, SLC22A13, PJA2, OR6M1, TMEM198, RNF43, AIFM2, AVEN, FFAR4, RAP2A, HADHB, GPR137C, GJB2, TMEM174, TMEM100, PHB2, NME3, EPC1,
OPRD1, TMF1, SLC25A46, WTAP, ADTRP, TREX1, DSTYK, MICALL1, SYNJ2BP, TNFSF15, EMC10, UNC13D, CNTNAP3, OR8I2, DPEP1, IFNAR2, IFNAR1, ZDHHC1, MITF, RTN4, BACE2, OR5K4, OR5K2, OR5K3, PLXDC1,
TMEM245, ECSCR, SLC35G2, SLC35G1, COX20, PDYN, SCO2, CD160, CD164, AIG1, SYBU, TRIM13, HCRTR1, PRMT8, SPINK5, OR8A1, KITLG, SLC46A1, CLU, ALOX12, SCN2B, DUX4, DNER, OR5C1, IFITM3,
CUTA, LIPH, OR5B12, ZFYVE1, CCDC88A, FBXL2, TRO, SLC26A8, SLC26A9, LRRC8A, GPR55, SACK1B, BNIP3, AJUBA, PROKR2, LCE1D, RACGAP1, CARD14, SLC6A4, ARID3C, NECAB3, NECAB2, SARAF, KDELR3, OR11H1,
NR3C2, OR6C76, NAA60, OR6C70, DTL, ALK, LILRA2, MIMS2, AGTR1, CD5, CD6, GOLGA7, ENPP6, ENPP7, ENPP3, IL4I1, SERPINH1, HMGCLL1, GJA3, GJA8, EIF2B1, TMEM14A, NDRG1, PIGB, PIGL,
PIGV, PIGY, PLVAP, AKAP7, PMPCB, PMPCA, OR6T1, ANGPT1, SLC22A17, SLC22A14, SLC22A15, FFAR2, FFAR3, VPS41, ATP9A, CPNE7, PVRIG, ZDHHC17, ZDHHC19, IFI27L2, OR5H6, OR5H1, OR5H2, PPP2R5C, SLC35D2,
TMEM9B, TMEM98, TMEM97, PEX6, RRAGC, GGT1, GGT7, GGT5, PTPRT, PTPRE, RC3H2, SLC25A13, DEFB1, CLDN9, CLDN4, CLDN7, SNX27, RAB15, FGFRL1, AMBP, OR6C3, OR6C2, OR6C1, OR6C4, LRP12,
PRRG4, PRRG2, PRRG3, MAG, SCN4A, RAB11FIP5, RAB11FIP4, PEX12, CLIP3, FAR1, FAR2, MFSD2B, OR8D4, OR8D2, CUL1, AMHR2, MAPKAP1, APMAP, DOLK, PTP4A1, PTP4A2, UQCC1, UQCC3, ITFG2, OR2AT4,
TMCO1, CXCL16, HCN1, LRIT2, SGK1, TMEM18, DEPTOR, UGT2B28, AIFM1, MTMR4, MTMR3, NAAA, DEPDC5, STXBP1, STXBP3, STXBP2, S1PR2, PRKCH, PRKCB, RER1, SGSM1, PHLPP2, PPIL2, FLT3LG, FAM171A1,
NHLRC1, UBXN8, PLEKHA1, TFEB, L1CAM, GZMA, MYH10, PPP2R1A, SCIMP, SNCA, TMEM9, FKRP, MC1R, ZAN, PLCB4, ARHGEF39, ESR1, KLRF2, C1QTNF1, CREB3L1, IFNL1, MYOC, TMEM41B, STK24, CCR1,
S100P, CYP4V2, CASP10, GSN, C2CD5, PIGBOS1, SH2B2, PGLYRP3, PGLYRP4, ADI1, C5, SOCS6, PPP2CA, NGRN, OPN5, OPN3, TEX2, ARHGAP10, ARFIP1, ARFIP2, TRIP10, GPR137, LRRC70, THSD7A, GPR82,
DPY19L3, TMEM117, SLC35A4, SLC35A5, SLC35A2, SLC35A3, ABCB10, MMD2, TNPO3, PDPK1, TTC7B, DYNAP, ANKRD13D, SLC41A2, ZG16B, FIBP, RNF186, STRN3, SDR16C5, GPSM1, DDX3X, SLC22A1, ANKRA2, ALOX5, TMEM170A,
TBC1D7, CCND2, PKHD1, CD70, CD72, SH3BP5, REP15, MFSD8, MFSD1, NCDN, OR8G5, OR8G1, MAGI3, MAGI2, TNIK, GPR37L1, MCUR1, CMKLR1, SCAMP5, SCAMP2, TSPAN4, TSPAN5, TSPAN9, OR5M8, OR5M9,
OR5M3, OR5M1, FCMR, DOK7, TMEM260, TMEM192, MIOS, RDH5, CYP4F2, OR11H12, SEPHS1, SDCBP2, IGSF23, ADRB1, TRIM37, NEURL1, TMPRSS3, TMPRSS4, TMPRSS6, ANO8, ANO9, ANO4, ANO5, ANO7, NOMO2,
MTFP1, SLC2A7, OR6C68, TMEM126A, ASPNAT, FMO5, JADE1, OR9G4, TMIGD1, GOT2, ELOVL4, TECR, DUSP3, RHCG, RIC3, FFAR1, SCN4B, KCNQ5, KCNQ3, UNC5CL, ACER2, ACER3, SEC62, VN1R2, VN1R1,
VN1R4, GPR31, GPR35, DIP2A, WDR83OS, CLDN11, CLDN17, RNF144B, PARVB, CNEP1R1, YAP1, ST6GALNAC1, AVPR1B, HPSE, UNC93A, USP6, ETFDH, MYO5A, GBP1, RIPOR1, MELTF, CARMIL1, GSDME, MEAK7, CGAS,
RCC1L, TIMM29, KIRREL1, LNPK, GPAT3, CAVIN3, RACK1, ARMH3, SELENON, MIGA2, SELENOK, ERG28, SEPTIN5, CFAP410, GAREM1, TMEM94, SMIM26, AFG1L, PACC1, CCDC32, DIPK2A, OTULINL, MIGA1, RUBCNL, PGAP4,
PLAAT4, MARCHF2, ENTREP1, LDAF1, G6PC1, LARGE1, NALF1, CBLIF, MINAR1, CARMIL3, SLC66A1, CAVIN4, ARMH4, SLC68A1, DMAC1, TMEM273, CMKLR2, TMEM238L, RHEX, UQCC5, SPAAR, PEDS1, SMIM30, OR8U3, VMA12
